Organism: Homo sapiens
Source: CellMarker 2.0
Tissue: Lung
Condition: Lung Cancer

Marker genes (1):
- PTPRC (protein tyrosine phosphatase receptor type C): experiment (PMID 34247147)

Cell type: CD45+ immune cell, Lung, Lung Cancer
Cell Ontology: CL:0000738
Papers: Single-Cell Analyses Reveal Diverse Mechanisms of Resistance to EGFR Tyrosine Kinase Inhibitors in Lung Cancer. Cancer research 2021 (PMID 34247147)
